Gene set: Branchio-oculo-facial syndrome ORPHA:1297
Species: Homo sapiens
Database: Enrichr library Orphanet Augmented 2021
Set type: genes associated with a disease
Resource: http://www.orphadata.org/

Genes (101):
- HOXC9 (homeobox C9)
- BCAR1 (BCAR1 scaffold protein, Cas family member)
- SIX5 (SIX homeobox 5)
- PPIC (peptidylprolyl isomerase C)
- ALDH1A3 (aldehyde dehydrogenase 1 family member A3)
- KIF20A (kinesin family member 20A)
- PTPRF (protein tyrosine phosphatase receptor type F)
- KCTD1 (potassium channel tetramerization domain containing 1)
- DKK1 (dickkopf Wnt signaling pathway inhibitor 1)
- SIX1 (SIX homeobox 1)
- FAT1 (FAT atypical cadherin 1)
- IGSF3 (immunoglobulin superfamily member 3)
- STC2 (stanniocalcin 2)
- ARHGAP39 (Rho GTPase activating protein 39)
- DLG5 (discs large MAGUK scaffold protein 5)
- YAP1 (Yes1 associated transcriptional regulator)
- FJX1 (four-jointed box kinase 1)
- OSR2 (odd-skipped related transciption factor 2)
- LRP11 (LDL receptor related protein 11)
- S100A2 (S100 calcium binding protein A2)
- CDR2L (cerebellar degeneration related protein 2 like)
- FOXA1 (forkhead box A1)
- HOXC8 (homeobox C8)
- NTF4 (neurotrophin 4)
- TLCD1 (TLC domain containing 1)
- EGFR (epidermal growth factor receptor)
- GNG12 (G protein subunit gamma 12)
- FOXC1 (forkhead box C1)
- DNAAF3 (dynein axonemal assembly factor 3)
- CGB7 (chorionic gonadotropin subunit beta 7)
- RND3 (Rho family GTPase 3)
- PBK (PDZ binding kinase)
- AMOTL2 (angiomotin like 2)
- PITX1 (paired like homeodomain 1)
- CELSR1 (cadherin EGF LAG seven-pass G-type receptor 1)
- SP6 (Sp6 transcription factor)
- PLEKHH3 (pleckstrin homology, MyTH4 and FERM domain containing H3)
- SERTAD4 (SERTA domain containing 4)
- DLX2 (distal-less homeobox 2)
- KAZALD1 (Kazal type serine peptidase inhibitor domain 1)
- SEMA3F (semaphorin 3F)
- CTTN (cortactin)
- LRIG3 (leucine rich repeats and immunoglobulin like domains 3)
- RHOV (ras homolog family member V)
- ATP6V1B1 (ATPase H+ transporting V1 subunit B1)
- DLX1 (distal-less homeobox 1)
- FERMT1 (FERM domain containing kindlin 1)
- CCND1 (cyclin D1)
- FOXD1 (forkhead box D1)
- CCNO (cyclin O)
- TFAP2A (transcription factor AP-2 alpha)
- TPBG (trophoblast glycoprotein)
- SIX4 (SIX homeobox 4)
- KRT80 (keratin 80)
- BAIAP2L1 (BAR/IMD domain containing adaptor protein 2 like 1)
- SLC4A11 (solute carrier family 4 member 11)
- MCIDAS (multiciliate differentiation and DNA synthesis associated cell cycle protein)
- IRX3 (iroquois homeobox 3)
- GTF2IRD1 (GTF2I repeat domain containing 1)
- LAMA3 (laminin subunit alpha 3)
- TEAD4 (TEA domain transcription factor 4)
- TEAD1 (TEA domain transcription factor 1)
- WNT7B (Wnt family member 7B)
- TANC1 (tetratricopeptide repeat, ankyrin repeat and coiled-coil containing 1)
- TLCD3A (TLC domain containing 3A)
- ENAH (ENAH actin regulator)
- TMEM54 (transmembrane protein 54)
- AJUBA (ajuba LIM protein)
- SDC1 (syndecan 1)
- CCN1 (cellular communication network factor 1)
- GPX8 (glutathione peroxidase 8 (putative))
- PKP3 (plakophilin 3)
- EPHA2 (EPH receptor A2)
- ALOXE3 (arachidonate epidermal lipoxygenase 3)
- RIPK4 (receptor interacting serine/threonine kinase 4)
- RAET1G (retinoic acid early transcript 1G)
- ABCA12 (ATP binding cassette subfamily A member 12)
- IRX5 (iroquois homeobox 5)
- NR2F2 (nuclear receptor subfamily 2 group F member 2)
- PACSIN3 (protein kinase C and casein kinase substrate in neurons 3)
- MID1 (midline 1)
- PERP (p53 apoptosis effector related to PMP22)
- TOM1L1 (target of myb1 like 1 membrane trafficking protein)
- HOXC6 (homeobox C6)
- DLX3 (distal-less homeobox 3)
- HOXC11 (homeobox C11)
- TFAP2C (transcription factor AP-2 gamma)
- RAI14 (retinoic acid induced 14)
- TRIP13 (thyroid hormone receptor interactor 13)
- TEAD3 (TEA domain transcription factor 3)
- HOXC10 (homeobox C10)
- PCGF2 (polycomb group ring finger 2)
- JPT2 (Jupiter microtubule associated homolog 2)
- WWC1 (WW and C2 domain containing 1)
- PAX9 (paired box 9)
- TRIM29 (tripartite motif containing 29)
- LRRC8E (leucine rich repeat containing 8 VRAC subunit E)
- RHBDF1 (rhomboid 5 homolog 1)
- E2F7 (E2F transcription factor 7)
- IQGAP3 (IQ motif containing GTPase activating protein 3)
- HOXC13 (homeobox C13)
